KITLG
Homo sapiens, miEAA, NPInter mature

microRNAs (75):
hsa-miR-101-3p, hsa-miR-10a-3p, hsa-miR-1197, hsa-miR-1268a, hsa-miR-1279, hsa-miR-128-3p, hsa-miR-1286, hsa-miR-1290, hsa-miR-1302, hsa-miR-1305, hsa-miR-130a-3p, hsa-miR-132-3p, hsa-miR-136-3p, hsa-miR-142-3p, hsa-miR-144-3p, hsa-miR-145-3p, hsa-miR-148a-3p, hsa-miR-155-3p, hsa-miR-15b-3p, hsa-miR-185-3p, hsa-miR-1972, hsa-miR-203a-3p, hsa-miR-212-3p, hsa-miR-216a-3p, hsa-miR-22-3p,
hsa-miR-23a-3p, hsa-miR-23b-3p, hsa-miR-23c, hsa-miR-27a-3p, hsa-miR-27b-3p, hsa-miR-296-3p, hsa-miR-3115, hsa-miR-3122, hsa-miR-3145-3p, hsa-miR-3149, hsa-miR-340-3p, hsa-miR-3681-3p, hsa-miR-377-3p, hsa-miR-424-3p, hsa-miR-4265, hsa-miR-4296, hsa-miR-4298, hsa-miR-4322, hsa-miR-455-3p, hsa-miR-466, hsa-miR-488-3p, hsa-miR-499a-3p, hsa-miR-502-3p, hsa-miR-520a-3p, hsa-miR-525-3p,
hsa-miR-543, hsa-miR-545-3p, hsa-miR-548a-3p, hsa-miR-548b-3p, hsa-miR-548c-3p, hsa-miR-548e-3p, hsa-miR-548f-3p, hsa-miR-548j-5p, hsa-miR-548k, hsa-miR-548n, hsa-miR-548v, hsa-miR-548w, hsa-miR-561-3p, hsa-miR-568, hsa-miR-571, hsa-miR-576-3p, hsa-miR-586, hsa-miR-591, hsa-miR-592, hsa-miR-597-5p, hsa-miR-599, hsa-miR-621, hsa-miR-624-3p, hsa-miR-649, hsa-miR-92a-1-5p
